# heparin binding

Organism: Caenorhabditis elegans
Source: Gene Ontology annotations
Aspect: molecular function
Evidence codes: IBA biological aspect of ancestor; IDA direct assay; IEA electronic annotation

Binding to heparin, a member of a group of glycosaminoglycans found mainly as an intracellular component of mast cells and which consist predominantly of alternating alpha-(1->4)-linked D-galactose and N-acetyl-D-glucosamine-6-sulfate residues.

Genes annotated directly (6):
- apl-1 (Amyloid-beta-like protein): enables, IEA
- C15C8.4 (Alpha-2-macroglobulin RAP C-terminal domain-containing protein): enables, IEA
- kal-1 (WAP-type 'four-disulfide core): enables, IDA PMID:16677626
- nex-2 (Annexin): enables, IDA PMID:17169974
- nex-3 (Annexin): enables, IDA PMID:17169974
- slt-1 (Slit homolog 1 protein): enables, IBA

Identifier: GO:0008201
Parent terms: is a glycosaminoglycan binding; is a sulfur compound binding
